Gene list: STAT4
Species: Homo sapiens
Database: Enrichr library Enrichr Submissions TF-Gene Coocurrence
Set type: genes that most often occur with a transcription factor in gene lists submitted by users
Resource: http://amp.pharm.mssm.edu/Enrichr

Genes (299):
IFIT3, FCGR2B, HLADRA, RASGRP1, MRTFA, RUNX1, BTG1, HOOK1, CD14, PLAU, LEF1, CD55, FYN, SMAD3, SERPINE2, CD2, XAF1, IGFBP3, PDE4B, CD28, CD3G, SLC39A8, CD6, LAPTM5, TAP1,
ICAM1, EGR2, VCAN, MAFB, CD40, GBP4, FGR, IER3, IL1R2, TNFAIP3, GLIPR1, STAT1, SERPINE1, ARL4C, ATF3, LCK, NIBAN1, NAMPT, KLF6, RASSF2, MT2A, NKG7, KLRD1, IRF7, RGS2,
SLA, CCND2, TGM2, CD53, TENT5C, AURKB, ISG15, RUNX3, SP110, CD44, DUSP6, CXCL1, MX1, CXCL10, S100A4, ST8SIA4, CD48, IFITM3, PLAC8, LRIG1, IKZF3, INPP5D, ITGA4, SRGN, IRF1,
IL18RAP, CORO1A, JUNB, CYP1B1, MYC, IFITM1, IFI44L, DUSP1, FOXO1, RFTN1, IL7R, EGR1, KYNU, KLF4, GPR65, ITGB7, ABCA1, IFIT1, PRG2, BCL6, IRF8, FAS, NFIL3, SATB1, IFI44,
CD96, CXCL8, FCER1G, RAC2, GPX3, HMOX1, DOCK10, PRNP, BCL3, TNFSF10, DPP4, SPP1, MYO1F, DUSP4, HCK, GZMB, GBP1, GZMA, CD36, PLAUR, DDX60, DLC1, CPA4, ADM, PTPRC,
MEF2C, SLAMF7, ITGAL, RIPOR2, SELL, SMAD7, ITGAM, TINAGL1, GATA3, SERPINB9, GPR183, PSMB9, DUSP2, TIMP1, CDKN1A, CD69, BASP1, JUN, LYN, ANXA1, TAGAP, ARHGDIB, ETS1, KLF2, KIF21B,
OAS2, PSMB8, PRDM1, LSP1, THBS1, SMIM29, S100A10, ID2, CCR7, PTPN22, CD52, CD274, GIMAP4, GEM, RGS18, GBP5, SOCS3, ARHGAP15, CCL5, DDR2, CD86, LTB, PFKFB3, S100A9, S1PR1,
CCR1, IL2RA, TCF4, BCL2, BTG2, LCP1, CCL4, NR4A2, STK17B, SGK1, PRKCB, PLEK, SLAMF1, SAMD9L, DDIT4, TRAF1, ADA, EPSTI1, ADAM19, IL18R1, IL2RG, CXCL2, TXNIP, IFIH1, JAK2,
CD83, BIRC3, STAT3, TNFRSF9, FN1, STAT5A, ITK, NCF2, IL10RA, ITM2C, EOMES, PRKCQ, NCOA3, LGALS3, FYB1, NFKBIA, TNF, TNC, PTGER4, MAP3K8, SOCS1, BACH2, ISG20, HECA, NT5E,
CD38, HCLS1, NFKBIZ, SERPINB8, FOSB, VCAM1, TNFRSF1B, CST7, ETS2, IL1R1, PTGS2, FOS, GADD45B, CCN2, VIM, CYBB, SLC2A3, FGL2, PLSCR1, DOCK2, IFIT2, TLR2, SAMSN1, PRF1, SLC7A11,
HOOK2, SELPLG, NFKB1, NABP1, IRF4, LY9, ZAP70, IL6, LITAF, ITGB2, CTSW, RORA, CD3D, NUPR1, CASP1, TGFBI, ARID5B, C3, CXCR4, PRKCH, PXDN, CD8A, CD247, CD74, CD3E,
LPXN, RSAD2, GBP2, IL1B, CYTIP, FOSL2, S100A8, OASL, CCL2, CTSS, GCH1, DUSP5, RGS1, GPR171, IL2RB, ALOX5AP, MMP9, FCMR, CYRIA, BHLHE40, LCP2, CEBPB, IKZF1, CA2
